Wolfram syndrome 2
Homo sapiens, Rat Genome Database disease ontology annotations

An autosomal recessive neurodegenerative disorder characterized by diabetes mellitus, high frequency sensorineural hearing loss, optic atrophy or neuropathy, and defective platelet aggregation resulting in peptic ulcer bleeding. It has material basis in autosomal recessive inheritance of homozygous or compound heterozygous mutation in the CISD2 gene on chromosome 4q24.

Identifier: DOID:0110630
Synonyms: CISD2-RELATED CONDITION; WFS2
Parent terms: is a autosomal recessive disease; is a sensorineural hearing loss; is a Wolfram syndrome; is a mitochondrial metabolism disease; is a Premature Aging
Evidence codes: EXP inferred from experiment; IAGP association of genotype and phenotype; ISO sequence orthology

Genes annotated directly (1):
- CISD2 (CDGSH iron sulfur domain 2): EXP from CTD PMID:24705017; IAGP from ClinVar; IAGP from OMIM; 4 more
